Organism: Homo sapiens
Source: ChEA3 tissue library, lung
Content: genes co-expressed with the factor in samples of this tissue

Co-expressed genes (300):
PLOD2, ABCE1, MORF4L2, GNPNAT1, UBA6, XAGE1B, SLC35F2, IARS1, AL109923.1, G3BP1, PGM2, NAA15, RPE, BZW2, NRIP1, PRSS23, BZW1, XAGE1A, ESF1, DCBLD2, ERCC8, EIF2S1, ANXA2, TWF1, SCRN1,
CSTF2, GCSHP5, ASPH, NEK6, EIF2S2, PSPH, POLR1F, TRMT5, GNG12, USP32, RASA1, GFPT2, SRPRB, CENPI, SMIM15, NARS1, VDAC1, STEAP1, TSR1, FASTKD2, ABCF2, GEMIN5, ANLN, SLC20A1, ERI1,
RLIM, CLTC, MRPL35, TAF9, RPL7, MRPL19, RARS1, ITGAV, HIBADH, TGFBI, EPRS1, ERO1A, MMADHC, RSL1D1, PNPO, FAM199X, SHCBP1, ATP6V1C1, DNAJC13, THOC3, ITGB1, RPF2, DDX56, CD109, HEATR1,
DCAF13, PRDX3, CEBPZ, MOSPD1, COPB1, NCBP1, NANP, KDELR2, TASOR2, FHOD3, VMA21, HMMR, GFM2, PSMD12, MET, DHX32, EIF2S3, ECT2, ZFP91, EIF6, FNDC3B, ADAM9, COPS8, NIFK, PSMD14,
C1GALT1C1, MAPK6, TRUB1, RRN3, MTCH2, CLDN12, MRPS9, RPP40, DCUN1D5, RBM27, NETO2, DPY19L1, METAP1, DEPDC1, PUM3, BZW1P2, MRPL17, TMX2P1, NME1, PSMC6, MRPS28, CCT5, MSL3B, SRGAP2D, FERMT1,
PPIL1, PSMB5, SEC23B, CARNMT1, CCT6A, FASTKD3, CCDC43, FIGNL1, NCAPG, XRN2, ASPM, MEAK7, ZNF815P, GGH, TMED7, NNMT, NUDCD1, NTAQ1, HPS3, GARS1, SF3B3, CENPE, IDE, SCFD1, PAK1IP1,
RPL26L1, BMAL2, NAA20, PSMC1, CEP55, RP11-423H2.1, MTFR1, FARSB, PSMC2, ECPAS, AC090094.1, PRMT3, TIMM23, ACLY, CDC23, SYNJ2, PSMD5, MRPS27, COPB2, AP3S1, GSDME, TRMT6, DHX29, TMEM167A, NDUFAF2,
BTBD10, TOMM70, OCIAD2, RAN, EIF3M, SLC9A7, CNIH1, LDHA, PRDX4, CUL4B, SHOC1, YAE1, RANBP6, NAA30, SLC39A14, MDH1, TOP2A, NOP16, TTK, CSNK1A1, HLTF, ETAA1, CCT8, SEC61G, EPHB2,
HSPA4, CYCS, VPS35, COQ9, UTP25, ATP11C, MRPL58, FTSJ1, NPM1, SLC39A10, HSPA9, SUCLA2, IDH3B, MAP9, CHST3, LL22NC03-80A10.6, NOL10, KIF23, LRRC59, TARS1, GGCT, CCT7, XRCC4, OSMR, PVR,
NSF, FRMD5, TOMM34, POFUT1, PHB1, SMC2, CPD, MRPL36, TMA16, KIF20A, ENTPD7, PSMA2, GPN1, PDCD6, MRPS24, SMS, MTREX, POLR3F, DHX40, NLRP3P1, DARS2, PCNA, BTF3L4P2, RIOK2, KPNA2,
SNRPB, GPR87, WDR75, INTS2, CNOT1, ATP2B1, NBEAP3, ARPC1A, WASHC5, SMG8, CH17-13I23.3, PSMG1, LARS1, PLK4, POLD2, CLPB, ACSL4, YWHAQ, KIF11, MGME1, PPP2CA, TRIM6, PNO1, DLAT, ZW10,
RBBP9, MRPL15, BMS1, TRIP13, EIF3I, MRPL3, FAHD1, BMS1P10, GPX8, FAM20C, SEC23A, RTCB, PRMT5, GOLGA5, AGPAT5, NT5E, UCHL3, REXO2, RACGAP1, UTP15, CCNA2, TRIAP1, CCT4, GALNT7, NARS2

Transcription factor: HIF1A (hypoxia inducible factor 1 subunit alpha)
